# TG(20:2n6/22:5(7Z,10Z,13Z,16Z,19Z)/20:3n6)

Organism: Homo sapiens
Source: Harmonizome dataset HMDB Metabolites of Enzymes
Set type: metabolite
Association: protein-metabolite associations by manual literature curation
Measurement: association by literature curation

Genes (34):
APOA1, APOA4, APOA5, APOB, APOC3, APOE, CD36, CEL, CES1, CETP, CPT1A, CPT1B, CPT2, DGAT1, DGAT2, LIPA, LIPC, LIPE, LIPF, LIPG, LPL, MGLL, MOGAT1, MOGAT2, MOGAT3,
MTTP, P4HB, PLB1, PNLIP, PNLIPRP1, PNLIPRP2, PNPLA3, PNPLA4, SLC27A1

Link: http://www.hmdb.ca/metabolites/HMDB53616
